Organism: Homo sapiens
Source: Enrichr library DisGeNET
Set type: genes associated with a disease
Resource: https://www.disgenet.org

Genes (13):
ANOS1 CEP152 CREBBP DCC DNAL4 EP300 FGFR1 GDF6 KNL1 MEF2C NTN1 POMK RAD51

Gene set: Mirror movements disorder
